Organism: Schizosaccharomyces pombe
Source: PomBase single-locus phenotype annotations

Genes whose perturbation gives this phenotype (3):
- mal3 (microtubule-binding protein Mal3): mal3delta (deletion, microscopy) PMID:15177031
- tea1 (cell end marker Tea1): tea1delta-200 (partial_amino_acid_deletion, Not assayed or wild type, microscopy) PMID:12034771
- tea2 (kinesin family plus-end directed microtubule motor Tea2): tea2delta (deletion, microscopy) PMID:12034771

Further genes annotated to more specific terms (3):
mod5 cdr1 tea4

Phenotype: normal protein transport along microtubule during vegetative growth
A cellular process phenotype observed in the vegetative growth phase of the life cycle in which protein transport along microtubules is normal (i.e. indistinguishable from wild type).
Identifier: FYPO:0005827
Synonyms: normal protein movement along microtubule during vegetative growth
Parent terms: is a normal intracellular protein transport during vegetative growth; is a normal microtubule-based movement
Child terms with annotated genes: normal protein transport along microtubule to cell tip during vegetative growth (4)
